Organism: Saccharomyces cerevisiae S288C
Source: Saccharomyces Genome Database phenotype annotations

Genes whose perturbation gives this phenotype (17):
- ADA2 (chromatin-binding transcription regulator ADA2): null, classical genetics PMID:17403898
- YCR087C-A (uncharacterized protein): reduction of function, systematic mutation set PMID:34663920
- INO1 (inositol-3-phosphate synthase INO1): reduction of function, systematic mutation set PMID:34663920
- HFI1 (Hfi1p): null, classical genetics PMID:17403898
- SPT20 (Spt20p): null, classical genetics PMID:17403898
- PGD1 (Pgd1p): null, classical genetics, growth defect also observed in 1.2 M NaCl PMID:17403898
- GAL11 (Gal11p): null, classical genetics, growth defect also observed in 1.2 M NaCl PMID:17403898
- RPA49 (DNA-directed RNA polymerase I subunit RPA49): reduction of function, systematic mutation set PMID:34663920
- CHO1 (CDP-diacylglycerol-serine O-phosphatidyltransferase): reduction of function, systematic mutation set PMID:34663920
- MED2 (Med2p): null, classical genetics, growth defect also observed in 1.2 M NaCl PMID:17403898
- SPT7 (SAGA histone acetyltransferase complex subunit SPT7): null, classical genetics PMID:17403898
- SLA1 (cytoskeletal protein-binding protein SLA1): reduction of function, systematic mutation set PMID:34663920
- BIM1 (microtubule-binding protein BIM1): reduction of function, systematic mutation set PMID:34663920
- LSP1 (lipid-binding protein LSP1): reduction of function, systematic mutation set PMID:34663920
- NGG1 (histone acetyltransferase NGG1): null, classical genetics PMID:17403898
- HOG1 (mitogen-activated protein kinase HOG1): reduction of function, systematic mutation set PMID:34663920
- CHD1 (chromatin-remodeling ATPase CHD1): reduction of function, systematic mutation set PMID:34663920

Phenotype: osmotic stress resistance: decreased (glucitol)
Parent terms: is a osmotic stress resistance: decreased
